Organism: Homo sapiens
Source: Harmonizome dataset Pathway Commons Protein-Protein Interactions
Set type: interacting protein
Association: protein-protein associations from low-throughput or high-throughput protein-protein interaction data
Measurement: association by data aggregation

Genes (362):
AARS1, ABCD1, ACLY, ACOT8, ACTG1, ACTG2, ACTN1, ACTN2, ACTN3, ACTN4, ADK, AFG3L2, AGPAT5, AHCY, AIMP1, ALAD, ALDH18A1, ALDH1L2, ALDH2, AP1B1, AP2B1, AP3B1, APEH, ARHGAP4, ARHGEF2,
ARHGEF7, ATAD1, ATAD3A, ATAD3C, ATG7, ATL3, ATP1A1, ATP1A2, ATP1A3, ATP1A4, ATP2A1, ATP2A2, ATP2A3, ATP2B1, ATP2B2, ATP2B3, ATP2B4, ATP4A, ATP5F1B, ATP6V1A, ATP6V1B2, ATP6V1H, ATXN10, BABAM2, BAG6,
BCL10, BUB3, BZW2, CAMK2D, CAND1, CANX, CAP1, CAPN2, CAPZA1, CARS1, CASP8, CAT, CCDC85B, CCT2, CCT3, CCT5, CCT6A, CCT7, CCT8, CDC37, CHI3L1, CKAP4, CLGN, CLTC, CNOT10,
CNOT11, CNOT3, COLGALT1, COPA, COPB1, COPB2, COPE, COPG1, COPG2, CORO7, CPSF6, CPT1A, CSDE1, CSE1L, CSNK2A1, CSTF3, CTPS1, CTPS2, CUL4A, CUL4B, CYFIP1, CYFIP2, CYRIA, CYRIB, DARS1,
DCTN2, DDB1, DDOST, DHCR24, DHCR7, DHX15, DHX9, DLST, DNAJA1, DNAJA2, DNAJC9, DNM1, DNM1L, DNM2, DNM3, DOCK8, DPYSL2, DYNC1I2, DYNC1LI2, EEF1D, EEF1G, EEF2, EFTUD2, EIF3B, EIF3D,
EIF3F, EIF3H, EIF4A1, EIF4A2, EIF4G1, EIF4G3, ELMO2, ERGIC3, ERLIN1, ERLIN2, ESYT1, ESYT2, EXOC5, FAF2, FAR1, FASN, FDFT1, FKBP8, GALK1, GARS1, GART, GFPT1, GFPT2, GMPS, GNA12,
GNA13, GNAI2, GNAI3, GNAL, GNAO1, GNAS, GNAT3, GRK2, GRK3, HADHA, HADHB, HARS1, HAT1, HEATR3, HNRNPD, HNRNPH1, HNRNPM, HNRNPR, HSP90AA1, HSP90AA2P, HSP90AA4P, HSP90AB1, HSP90AB2P, HSP90AB4P, HSP90B1,
HSPA9, HSPD1, IARS1, IDH1, IDH2, IKBIP, IKBKB, IKBKG, ILKAP, IMMT, IMPDH2, IPO5, IPO7, IPO8, IPO9, IQCE, ITGB2, KARS1, KCTD12, KHSRP, KIAA0408, KIF5A, KIF5B, KIF5C, KLC1,
KPNB1, KTN1, LANCL1, LARS1, LCP1, LMAN2, LPCAT1, LPCAT2, LRPPRC, LRRC8C, M6PR, MALT1, MAPK1, MARS1, MCM2, MCM4, MCM6, MOGS, MSH2, MTA2, MYH9, MYO1E, MYO1F, NCAPG, NCKAP1L,
NCSTN, NDUFS1, NEK9, NIBAN1, NOMO1, NONO, NRDC, NSF, NUCLEOLIN, OGDH, OGDHL, OLA1, OPLAH, OTULINL, PABPC1, PABPC3, PABPC4, PAICS, PCBP1, PCBP2, PDCD6IP, PDHA1, PDHB, PDIA6, PFKL,
PFKP, PHGDH, PLAA, PLIN3, PLOD1, PLS1, PLS3, POLD1, PPA2, PPP1CA, PPP1CB, PPP1CC, PPP2CB, PPP2R2A, PPT1, PRKACA, PRKACB, PRKAG1, PRKCD, PRKDC, PRMT1, PRMT5, PRR4, PSMC3, PSMC4,
PSMC5, PSMC6, PSMD1, PSMD11, PSMD12, PSMD13, PSMD14, PSMD2, PSMD3, PSMD6, PSMD7, PTK2B, PYCARD, QARS, RARS1, RBBP4, RNH1, RNPEP, RPLP0, RPS6KA1, RPS6KA2, RPS6KA3, RRM1, SART3, SCAMP3,
SCCPDH, SCFD2, SCYL1, SDHA, SEC23B, SEC63, SERPINB8, SERPINH1, SF3A1, SFXN3, SH3BP1, SLC1A5, SLC25A12, SLC25A13, SLC25A24, SLC3A2, SLC7A5, SMARCB1, SQOR, SRPRA, STAT3, STXBP2, SUN2, SURF4, SYNCRIP,
TARS1, TECR, TIMM50, TMPO, TNPO1, TNPO2, TPP1, TRAP1, TRIM28, TRIP13, TUBAL3, TUBB1, TUBB3, TUBB4A, TUBB8, TUFM, UBA1, UBA7, UBE3C, UQCRC2, USP15, VARS1, VCP, VDAC2, VHL,
VPS35, WASHC5, WDR77, XPO1, XPO4, XPO7, XPOT, XRCC4, XRCC5, XRCC6, ZMPSTE24, ZWILCH

Set: CARD9
caspase recruitment domain family, member 9. The protein encoded by this gene is a member of the CARD protein family, which is defined by the presence of a characteristic caspase-associated recruitment domain (CARD). CARD is a protein interaction domain known to participate in activation or suppression of CARD containing members of the caspase family, and thus plays an important regulatory role in cell apoptosis. This protein was identified by its selective association with the CARD domain of BCL10, a postive regulator of apoptosis and NF-kappaB activation, and is thought to function as a molecular scaffold for the assembly of a BCL10 signaling complex that activates NF-kappaB. Several alternatively spliced transcript variants have been observed, but their full-length nature is not clearly defined. [provided by RefSeq, Jul 2008] (NCBI Entrez Gene Database, 64170)
Link: http://www.ncbi.nlm.nih.gov/gene/64170
